ITGB4 (Homo sapiens): relations recorded in MSigDB transcription factor motif sets

ITGB4 has its expression controlled by BACH1; BACH2; FOXO4; JUN; MYOD1; PAX2; RELA; TCF3; TEAD1; ZEB1.